GO term: positive regulation of intracellular transport
Species: Canis lupus familiaris
Database: Gene Ontology annotations
Description: Any process that activates or increases the frequency, rate or extent of the directed movement of substances within cells.
Identifier: GO:0032388
Synonyms: up regulation of intracellular transport; up-regulation of intracellular transport; upregulation of intracellular transport
Parent terms: is a regulation of intracellular transport; is a positive regulation of cellular process; is a positive regulation of transport
Regulates: positively regulates intracellular transport
Child terms with annotated genes: positive regulation of intracellular lipid transport (5); positive regulation of nucleocytoplasmic transport (34); positive regulation of intracellular protein transport (45); positive regulation of vesicle transport along microtubule (2); positive regulation of ER to Golgi vesicle-mediated transport (3); positive regulation of vacuolar transport (1); positive regulation of retrograde transport, endosome to Golgi (1); positive regulation of intraciliary retrograde transport (1); positive regulation of early endosome to late endosome transport (4); positive regulation of retrograde axon cargo transport (1); positive regulation of endocytic recycling (6)
Aspect: biological process
Evidence codes: IEA electronic annotation

Genes annotated directly (3):
- SPAG5 (sperm associated antigen 5): involved in, IEA
- DYNC1H1 (dynein cytoplasmic 1 heavy chain 1): involved in, IEA
- NUMA1 (nuclear mitotic apparatus protein 1): involved in, IEA

Further genes annotated to more specific terms (70):
- A0A8I3S7N3
- RDX (radixin)
- CAMK1 (calcium/calmodulin dependent protein kinase I)
- LOC100687983 (annexin A2-like)
- PDCD10 (programmed cell death 10)
- OAZ3 (ornithine decarboxylase antizyme 3)
- PCM1 (pericentriolar material 1)
- PTPN22 (protein tyrosine phosphatase non-receptor type 22)
- LEP (leptin)
- SIRT6 (sirtuin 6)
- PTPN23 (protein tyrosine phosphatase non-receptor type 23)
- SORL1 (sortilin related receptor 1)
- EP300 (E1A binding protein p300)
- STX11 (syntaxin 11)
- NRDE2 (NRDE-2, necessary for RNA interference, domain containing)
- RAPGEF3 (Rap guanine nucleotide exchange factor 3)
- NF2 (NF2, moesin-ezrin-radixin like (MERLIN) tumor suppressor)
- ZFAND1 (zinc finger AN1-type containing 1)
- ANP32B (acidic nuclear phosphoprotein 32 family member B)
- ANXA2 (annexin A2)
- DMAP1 (DNA methyltransferase 1 associated protein 1)
- GAS6 (growth arrest specific 6)
- STK11 (serine/threonine kinase 11)
- RUFY4 (RUN and FYVE domain containing 4)
- ACTN2 (actinin alpha 2)
- PLK3 (polo like kinase 3)
- MAVS (mitochondrial antiviral signaling protein)
- AKAP5 (A-kinase anchoring protein 5)
- STX18 (syntaxin 18)
- OAZ2 (ornithine decarboxylase antizyme 2)
- IPO5 (importin 5)
- HDAC3 (histone deacetylase 3)
- HCLS1 (hematopoietic cell-specific Lyn substrate 1)
- TPR (translocated promoter region, nuclear basket protein)
- PIK3R2 (phosphoinositide-3-kinase regulatory subunit 2)
- DHX9 (DExH-box helicase 9)
- UBR5 (ubiquitin protein ligase E3 component n-recognin 5)
- SCP2 (sterol carrier protein 2)
- EZR (ezrin)
- CEP131 (centrosomal protein 131)
- PCNT (pericentrin)
- XPO4 (exportin 4)
- ICE1 (interactor of little elongation complex ELL subunit 1)
- PRKD1 (protein kinase D1)
- KHDRBS1 (KH RNA binding domain containing, signal transduction associated 1)
- BORCS5 (BLOC-1 related complex subunit 5)
- RBM22 (RNA binding motif protein 22)
- PRKCD (protein kinase C delta)
- B3GAT3 (beta-1,3-glucuronyltransferase 3)
- EFCAB7 (EF-hand calcium binding domain 7)
- LDLRAP1 (low density lipoprotein receptor adaptor protein 1)
- TGFB1 (transforming growth factor beta 1)
- ZPR1 (ZPR1 zinc finger)
- CDH1 (cadherin 1)
- CHP2 (calcineurin like EF-hand protein 2)
- PLA2G4E (phospholipase A2 group IVE)
- RIPOR1 (RHO family interacting cell polarization regulator 1)
- RAB29 (RAB29, member RAS oncogene family)
- OAZ1 (ornithine decarboxylase antizyme 1)
- EHD1 (EH domain containing 1)
- ECT2 (epithelial cell transforming 2)
- EIPR1 (EARP complex and GARP complex interacting protein 1)
- NEDD4 (NEDD4 E3 ubiquitin protein ligase)
- GRK2 (G protein-coupled receptor kinase 2)
- RAN (RAN, member RAS oncogene family)
- TBC1D20 (TBC1 domain family member 20)
- TRIM28 (tripartite motif containing 28)
- KIF20B (kinesin family member 20B)
- MLLT6 (MLLT6, PHD finger containing)
- BAG3 (BAG cochaperone 3)
